Organism: Homo sapiens
Source: ChEA3 tissue library, pancreas
Content: genes co-expressed with the factor in samples of this tissue

Co-expressed genes (300):
EXOSC1, TAF12, PSTK, CFAP300, POLR3K, C1orf52, DEPDC4, PIGBOS1, SNAPC5, MTFMT, RBM34, EEF1AKMT2, TMEM126B, GEMIN2, CENPS, TSLIG1, FBXO43, CMC2, ITGAE, GPN3, MRPL48, CFAP68, GTF2A2, SLC25A21, MRPS31,
VPS29, TIPIN, FAM24B, RP11-435I10.4, CCDC59, PFDN2, ATP5MG, RP11-466F5.6, ETFRF1, MAPDA, BOLA2, MRPS14, BORCS5, LRRC28, C1orf53, ST20, MISFA, POP5, PKD2L2, ACYP1, TIMM9, RABIF, PIERCE2, UQCRH, APIP,
LYPLAL1, LIPT1, NDUFB10, TXNDC17, MAGOHB, ZMYND12, AC129778.2, FSD2, EEF1AKMT1, SNRPF, MRPL46, CAMTA1, NUDT17, NDUFAB1, RPL5P8, GTF2F2, LLPH, HIKESHI, MAGOH, C1orf50, C16orf95, AC007906.1, HDIP1, UQCC6, EBPL,
RPL17P50, CUTC, EMG1, CHCHD1, GAPDHP72, SCNM1, PRR4, EXD1, UQCC4, RPL23AP8, RPL17P41, ZNF593, SNRNP25, MRPS15, LYSET, BMS1P15, RP11-791G16.2, RPL21P39, MRPS21, PARK7, SARNP, MPHOSPH6, EMC6, RP11-359H3.1, RPL17P43,
MPC2, CISD1, MGMT, IFTAP, RPP30, TMEM126A, EXOSC8, DPH5, ZNF487, SVBP, TEX30, NBEAP3, DNAJC5B, SNUPN, GTF3A, MICOS10, RP11-624L12.1, TRAPPC2L, CIAO2B, FSAF1, ISCA2, MTHFS, COA8, SKIC8, SLC5A2,
GCSH, CHURC1-FNTB, SPRYD7, NSL1, FAM227B, NDUFA12, SLIRP-OT1, GLRX2, SDHAF2, MRPS11, ARV1, AAMDC, SENP8, COA4, FDXACB1, RNASEK-C17orf49, CCDC28B, RP3-476K8.4, PRR13P5, COX20, DUSP12, CINP, CTD-2574D22.6, RP11-849H4.2, NDUFAF1,
GON7, COMMD6, SMIM1, UTP11, CWC15, PAM16, NUDT7, TMEM186, HACD1, HSPE1P10, SLC25A33, GGPS1, RTCA, COA6, UCHL3, MED4, RP11-310N16.1, CKLF, NR1I3, GGACT, RP11-405L18.4, COQ7, CIAO2A, AKIP1, P2RX5-TAX1BP3,
POMP, TIMM8B, AL354828.1, RP11-87C12.2, RPL36AL, HYPK, SAP18, CTD-2006C1.13, PPCS, PTMAP5, ARL3, CTD-3035D6.1, RPAIN, SRP54-AS1, DNAJC17, LSM10, RPL7P47, ZCCHC9, RPL32P29, COX5A, WASHC3, LCMT1, RP11-691N7.6, PIPSL, UROS,
IL10, RPL12P27, SNX22, TMEM256, RPL36A-HNRNPH2, RPS15A, RP11-1348G14.1, RPL26P37, H2AC25, RP11-36C20.1, ZNF215, B3GNT4, RP11-390M11.1, COX16, OLA1P2, MRPL21, ANAPC15, NAA38, CACYBP, RP11-353H3.1, ZCRB1, NUDT6, RPL12P8, H2AJ, IFI27L1,
TOMM20L, EIF5AL1, C10orf143, RP11-20O24.4, RP4-612B15.2, RP11-48B14.1, MRPS17, AC074019.2, TMEM220, WASHC2EP, DUT, SPA17, WASHC2FP, AL928654.7, RPL21P11, SUGT1P3, RP11-215A21.2, ZNF771, CMB9-22P13.1, PTS, YEATS4, RPS13, RRP15, IFT43, FAM149B1,
RPLP1, RP11-14C10.2, DOCK8-AS1, CTD-2287O16.1, OLAH, RPL21P132, TMEM218, RMND1, RPL21, LSM5, TMEM223, TEFM, MED6, RP11-465N4.2, MAP1LC3C, MNAT1, LYRM1, RPL5P12, NDUFC2-KCTD14, THAP3, PTPMT1, TATDN3, RP11-242C24.2, NUDCD2, NOTO,
DYRK4, MGST3, RP11-25H11.1, RPS3AP47, FTH1P10, CHMP4A, CZIB, LRTOMT, RPL3P13, GNG10, NOP10, DYNLT2B, UQCRHL, RNLS, RPL12P26, RP11-983G14.3, RP11-389O22.5, MRPL55, NGDN, RP11-266I3.1, RP11-124D2.7, POLR3GL, GTPBP8, RWDD3, AMN1

Transcription factor: ZNF684 (zinc finger protein 684)
